# regulation of cardiac conduction

Organism: Danio rerio
Source: Gene Ontology annotations
Aspect: biological process
Evidence codes: IBA biological aspect of ancestor; IEA electronic annotation; IMP mutant phenotype

Any process that modulates the frequency, rate or extent of cardiac conduction.

Genes annotated directly (2):
- tmem65 (transmembrane protein 65): involved in, IMP PMID:26403541; IBA
- tnni3k (TNNI3 interacting kinase): involved in, IEA

Identifier: GO:1903779
Parent terms: is a regulation of heart contraction
Regulates: regulates cardiac conduction
